Factor: JUND (JunD proto-oncogene, AP-1 transcription factor subunit) (part 4 of 7)
Species: Homo sapiens
Database: GTRD 20.06
Method: at least one ChIP-seq meta-cluster of the factor in the promoter, -1000 to +100 bp from the transcription start site

Bound genes, continued:
ENSG00000272556 ENSG00000272562 ENSG00000272617 ENSG00000272645 ENSG00000272647 ENSG00000272657 ENSG00000272662 ENSG00000272663 ENSG00000272677 ENSG00000272679 ENSG00000272692 ENSG00000272693 ENSG00000272721 ENSG00000272734 ENSG00000272741 ENSG00000272752 ENSG00000272762 ENSG00000272772 ENSG00000272801 ENSG00000272822 ENSG00000272834 ENSG00000272853 ENSG00000272865 ENSG00000272869 ENSG00000272888
ENSG00000272894 ENSG00000272896 ENSG00000272911 ENSG00000272916 ENSG00000272921 ENSG00000272931 ENSG00000272933 ENSG00000272967 ENSG00000272969 ENSG00000272980 ENSG00000272994 ENSG00000273004 ENSG00000273015 ENSG00000273025 ENSG00000273047 ENSG00000273049 ENSG00000273062 ENSG00000273066 ENSG00000273084 ENSG00000273106 ENSG00000273129 ENSG00000273137 ENSG00000273154 ENSG00000273155 ENSG00000273171
ENSG00000273179 ENSG00000273184 ENSG00000273189 ENSG00000273217 ENSG00000273249 ENSG00000273255 ENSG00000273257 ENSG00000273259 ENSG00000273265 ENSG00000273269 ENSG00000273270 ENSG00000273272 ENSG00000273297 ENSG00000273299 ENSG00000273331 ENSG00000273340 ENSG00000273345 ENSG00000273360 ENSG00000273432 ENSG00000273433 ENSG00000273472 ENSG00000273537 ENSG00000273541 ENSG00000273571 ENSG00000273596
ENSG00000273621 ENSG00000273623 ENSG00000273654 ENSG00000273674 ENSG00000273677 ENSG00000273701 ENSG00000273712 ENSG00000273724 ENSG00000273734 ENSG00000273812 ENSG00000273844 ENSG00000273904 ENSG00000274086 ENSG00000274114 ENSG00000274197 ENSG00000274242 ENSG00000274259 ENSG00000274269 ENSG00000274293 ENSG00000274321 ENSG00000274322 ENSG00000274344 ENSG00000274414 ENSG00000274430 ENSG00000274500
ENSG00000274547 ENSG00000274562 ENSG00000274605 ENSG00000274627 ENSG00000274732 ENSG00000274760 ENSG00000274769 ENSG00000274798 ENSG00000274823 ENSG00000274845 ENSG00000274874 ENSG00000274884 ENSG00000274915 ENSG00000274922 ENSG00000274944 ENSG00000275011 ENSG00000275017 ENSG00000275038 ENSG00000275138 ENSG00000275161 ENSG00000275198 ENSG00000275201 ENSG00000275227 ENSG00000275294 ENSG00000275359
ENSG00000275372 ENSG00000275386 ENSG00000275406 ENSG00000275414 ENSG00000275515 ENSG00000275559 ENSG00000275613 ENSG00000275630 ENSG00000275634 ENSG00000275645 ENSG00000275646 ENSG00000275674 ENSG00000275688 ENSG00000275827 ENSG00000275944 ENSG00000275945 ENSG00000275948 ENSG00000275968 ENSG00000275981 ENSG00000276074 ENSG00000276087 ENSG00000276089 ENSG00000276100 ENSG00000276116 ENSG00000276185
ENSG00000276302 ENSG00000276413 ENSG00000276470 ENSG00000276520 ENSG00000276528 ENSG00000276576 ENSG00000276678 ENSG00000276680 ENSG00000276685 ENSG00000276690 ENSG00000276718 ENSG00000276784 ENSG00000276805 ENSG00000276919 ENSG00000276991 ENSG00000277041 ENSG00000277072 ENSG00000277108 ENSG00000277142 ENSG00000277269 ENSG00000277324 ENSG00000277427 ENSG00000277438 ENSG00000277444 ENSG00000277460
ENSG00000277496 ENSG00000277498 ENSG00000277509 ENSG00000277511 ENSG00000277524 ENSG00000277599 ENSG00000277602 ENSG00000277653 ENSG00000277752 ENSG00000277782 ENSG00000277828 ENSG00000277830 ENSG00000277922 ENSG00000277981 ENSG00000277986 ENSG00000278013 ENSG00000278050 ENSG00000278077 ENSG00000278083 ENSG00000278144 ENSG00000278205 ENSG00000278217 ENSG00000278275 ENSG00000278324 ENSG00000278333
ENSG00000278382 ENSG00000278388 ENSG00000278400 ENSG00000278406 ENSG00000278451 ENSG00000278513 ENSG00000278752 ENSG00000278773 ENSG00000278819 ENSG00000278822 ENSG00000278862 ENSG00000278863 ENSG00000278866 ENSG00000278914 ENSG00000278922 ENSG00000278952 ENSG00000278953 ENSG00000278962 ENSG00000278980 ENSG00000278998 ENSG00000278999 ENSG00000279005 ENSG00000279010 ENSG00000279022 ENSG00000279029
ENSG00000279048 ENSG00000279063 ENSG00000279069 ENSG00000279082 ENSG00000279086 ENSG00000279093 ENSG00000279106 ENSG00000279114 ENSG00000279122 ENSG00000279123 ENSG00000279126 ENSG00000279140 ENSG00000279143 ENSG00000279144 ENSG00000279149 ENSG00000279161 ENSG00000279164 ENSG00000279171 ENSG00000279174 ENSG00000279183 ENSG00000279198 ENSG00000279205 ENSG00000279227 ENSG00000279235 ENSG00000279243
ENSG00000279253 ENSG00000279257 ENSG00000279259 ENSG00000279265 ENSG00000279268 ENSG00000279283 ENSG00000279304 ENSG00000279306 ENSG00000279320 ENSG00000279322 ENSG00000279343 ENSG00000279356 ENSG00000279362 ENSG00000279367 ENSG00000279368 ENSG00000279369 ENSG00000279378 ENSG00000279407 ENSG00000279422 ENSG00000279426 ENSG00000279430 ENSG00000279431 ENSG00000279446 ENSG00000279450 ENSG00000279478
ENSG00000279482 ENSG00000279491 ENSG00000279521 ENSG00000279525 ENSG00000279528 ENSG00000279539 ENSG00000279567 ENSG00000279576 ENSG00000279584 ENSG00000279588 ENSG00000279590 ENSG00000279591 ENSG00000279601 ENSG00000279605 ENSG00000279609 ENSG00000279613 ENSG00000279620 ENSG00000279631 ENSG00000279640 ENSG00000279650 ENSG00000279673 ENSG00000279684 ENSG00000279689 ENSG00000279691 ENSG00000279692
ENSG00000279699 ENSG00000279708 ENSG00000279713 ENSG00000279742 ENSG00000279747 ENSG00000279753 ENSG00000279757 ENSG00000279775 ENSG00000279796 ENSG00000279799 ENSG00000279809 ENSG00000279815 ENSG00000279836 ENSG00000279840 ENSG00000279845 ENSG00000279852 ENSG00000279859 ENSG00000279865 ENSG00000279877 ENSG00000279879 ENSG00000279884 ENSG00000279886 ENSG00000279901 ENSG00000279925 ENSG00000279962
ENSG00000279988 ENSG00000279993 ENSG00000280002 ENSG00000280003 ENSG00000280027 ENSG00000280028 ENSG00000280032 ENSG00000280035 ENSG00000280037 ENSG00000280042 ENSG00000280046 ENSG00000280050 ENSG00000280057 ENSG00000280063 ENSG00000280104 ENSG00000280122 ENSG00000280129 ENSG00000280132 ENSG00000280134 ENSG00000280138 ENSG00000280139 ENSG00000280151 ENSG00000280152 ENSG00000280155 ENSG00000280160
ENSG00000280161 ENSG00000280166 ENSG00000280177 ENSG00000280182 ENSG00000280184 ENSG00000280186 ENSG00000280187 ENSG00000280211 ENSG00000280212 ENSG00000280217 ENSG00000280232 ENSG00000280233 ENSG00000280248 ENSG00000280265 ENSG00000280266 ENSG00000280277 ENSG00000280302 ENSG00000280303 ENSG00000280326 ENSG00000280329 ENSG00000280331 ENSG00000280339 ENSG00000280351 ENSG00000280352 ENSG00000280357
ENSG00000280359 ENSG00000280362 ENSG00000280367 ENSG00000280390 ENSG00000280400 ENSG00000280426 ENSG00000280440 ENSG00000280571 ENSG00000280671 ENSG00000280717 ENSG00000280734 ENSG00000280744 ENSG00000280852 ENSG00000280890 ENSG00000280893 ENSG00000280916 ENSG00000280987 ENSG00000281010 ENSG00000281126 ENSG00000281162 ENSG00000281311 ENSG00000281325 ENSG00000281348 ENSG00000281420 ENSG00000281501
ENSG00000281676 ENSG00000281808 ENSG00000281855 ENSG00000281938 ENSG00000282100 ENSG00000282199 ENSG00000282278 ENSG00000282381 ENSG00000282527 ENSG00000282682 ENSG00000282718 ENSG00000282827 ENSG00000282836 ENSG00000282840 ENSG00000282870 ENSG00000282975 ENSG00000282988 ENSG00000282995 ENSG00000282996 ENSG00000283010 ENSG00000283023 ENSG00000283084 ENSG00000283142 ENSG00000283143 ENSG00000283147
ENSG00000283155 ENSG00000283156 ENSG00000283179 ENSG00000283187 ENSG00000283189 ENSG00000283196 ENSG00000283208 ENSG00000283219 ENSG00000283228 ENSG00000283234 ENSG00000283245 ENSG00000283257 ENSG00000283263 ENSG00000283270 ENSG00000283299 ENSG00000283321 ENSG00000283328 ENSG00000283332 ENSG00000283352 ENSG00000283382 ENSG00000283390 ENSG00000283396 ENSG00000283411 ENSG00000283451 ENSG00000283472
ENSG00000283485 ENSG00000283515 ENSG00000283533 ENSG00000283549 ENSG00000283563 ENSG00000283580 ENSG00000283590 ENSG00000283619 ENSG00000283623 ENSG00000283635 ENSG00000283653 ENSG00000283695 ENTPD1-AS1 ENTPD2 ENTPD3-AS1 ENTPD4 ENTPD5 ENTPD6 ENTPD7 ENTPD8 ENTR1 ENTREP2 ENTREP3 ENY2 EOGT
EOLA1 EOLA1-DT EOLA2 EOLA2-DT EOMES EP300 EP400 EP400P1 EPAS1 EPB41 EPB41L1 EPB41L2 EPB41L3 EPB41L4A EPB41L4A-DT EPB41L4B EPB41L5 EPB42 EPC1 EPC1-AS1 EPC2 EPCAM EPCIP-AS1 EPDR1 EPG5
EPGN EPHA1 EPHA2 EPHA3 EPHA4 EPHA5 EPHA5-AS1 EPHB1 EPHB2 EPHB3 EPHB4 EPHB6 EPHX1 EPHX2 EPHX4 EPM2A EPM2A-DT EPM2AIP1 EPN1 EPN2 EPN3 EPOR EPRS1 EPS15 EPS15-AS1
EPS15L1 EPS8 EPS8L1 EPS8L2 EPX EPYC ERAL1 ERAP1 ERAP2 ERBB2 ERBB3 ERBIN ERC1 ERC2 ERCC1 ERCC2 ERCC3 ERCC4 ERCC5 ERCC6 ERCC6L ERCC6L2 ERCC6L2-AS1 ERCC8 EREG
ERF ERG28 ERGIC1 ERGIC2 ERGIC3 ERH ERI1 ERI2 ERI3 ERICH1 ERICH3-AS1 ERICH5 ERICH6 ERICH6-AS1 ERICH6B ERLEC1 ERLIN1 ERLIN2 ERLN ERMARD ERMN ERMP1 ERN1 ERN2 ERO1A
ERO1B ERP27 ERP29 ERP44 ERRFI1 ERV3-1 ERVE-5 ERVK3-1 ERVW-1 ESAM ESAM-AS1 ESCO1 ESCO2 ESD ESF1 ESM1 ESPL1 ESR1 ESR2 ESRP1 ESRP2 ESRRA ESRRG ESS2 ESYT1
ESYT2 ESYT3 ETF1 ETFA ETFB ETFBKMT ETFDH ETFRF1 ETHE1 ETNK1 ETNK1-DT ETNK2 ETNPPL ETS1 ETS1-AS1 ETS2 ETV1 ETV2 ETV3 ETV4 ETV5 ETV6 EVA1A EVA1A-AS EVA1B
EVA1C EVC EVC2 EVI2A EVI2B EVI5 EVI5L EVL EVPL EWSAT1 EWSR1 EXD1 EXD2 EXD3 EXO1 EXO5 EXOC1 EXOC2 EXOC3 EXOC3L1 EXOC3L2 EXOC3L4 EXOC4 EXOC5 EXOC6
EXOC6B EXOC7 EXOC8 EXOG EXOSC1 EXOSC10 EXOSC2 EXOSC3 EXOSC4 EXOSC5 EXOSC6 EXOSC7 EXOSC8 EXOSC8P1 EXOSC9 EXPH5 EXT1 EXT2 EXTL1 EXTL2 EXTL3 EXTL3-AS1 EYA1 EYA2 EYA3
EYA4 EYS EZH1 EZH2 EZR EZR-AS1 F10 F11R F12 F13A1 F13B F2 F2RL1 F2RL2 F3 F5 F7 F8 F9 FA2H FAABTP FAAH FAAH2 FAAP100 FAAP20
FAAP24 FABP1 FABP3 FABP4 FABP5 FABP5P3 FABP5P5 FABP6 FADS1 FADS2 FADS3 FAF1 FAF2 FAH FAHD1 FAHD2A FALEC FAM107B FAM110A FAM110B FAM110C FAM111A FAM111A-DT FAM111B FAM114A1
FAM114A2 FAM117A FAM117B FAM120A FAM120AOS FAM120B FAM120C FAM124A FAM124B FAM131A FAM131B-AS2 FAM131C FAM133B FAM133GP FAM135A FAM13A FAM13B FAM149A FAM149B1 FAM151B FAM151B-DT FAM156A FAM161A FAM161B FAM162A
FAM167A FAM168A FAM168B FAM169A FAM169BP FAM171A1 FAM171A2 FAM171B FAM174A FAM174A-DT FAM174B FAM174C FAM177B FAM178B FAM180A FAM184A FAM185A FAM186A FAM187A FAM193A FAM193B FAM204A FAM20A FAM20B FAM20C
FAM216A FAM217B FAM218A FAM219A FAM219B FAM21EP FAM220A FAM221B FAM222A FAM222A-AS1 FAM222B FAM225A FAM227A FAM227B FAM228B FAM229B FAM234A FAM234B FAM241A FAM241B FAM24B FAM32A FAM3A FAM3B FAM3C
FAM3D FAM43A FAM43B FAM47E FAM47E-STBD1 FAM50B FAM53A FAM53B FAM66B FAM76A FAM76B FAM81A FAM86B1 FAM86B3P FAM86C1P FAM86C2P FAM86DP FAM86EP FAM86FP FAM86GP FAM86HP FAM86JP FAM86KP FAM87B FAM89A
FAM89B FAM8A1 FAM91A1 FAM9B FAN1 FANCA FANCB FANCD2 FANCD2OS FANCE FANCG FANCI FANCL FANCM FANK1 FANK1-AS1 FAP FAR1 FAR2-AS1 FARP1 FARP2 FARS2 FARS2-AS1 FARS2-AS2 FARSA
FAS FASN FASTK FASTKD1 FASTKD2 FASTKD3 FASTKD4 FASTKD5 FAT1 FAU FAUP4 FAXC FAXDC2 FBF1 FBH1 FBL FBLIM1 FBLN1 FBLN2 FBN1 FBN3 FBRS FBRSL1 FBXL12 FBXL13
FBXL14 FBXL16 FBXL17 FBXL18 FBXL19 FBXL19-AS1 FBXL2 FBXL20 FBXL4 FBXL5 FBXL6 FBXL7 FBXL8 FBXL9P FBXO10 FBXO11 FBXO15 FBXO16 FBXO17 FBXO2 FBXO21 FBXO22 FBXO24 FBXO25 FBXO27
FBXO28 FBXO3 FBXO30 FBXO31 FBXO32 FBXO33 FBXO34 FBXO34-AS1 FBXO36 FBXO38 FBXO39 FBXO4 FBXO41 FBXO42 FBXO43 FBXO44 FBXO45 FBXO46 FBXO47 FBXO48 FBXO5 FBXO6 FBXO7 FBXO8 FBXO9
FBXW11 FBXW2 FBXW5 FBXW7 FBXW8 FBXW9 FCAMR FCER2 FCF1 FCGR2A FCGR3A FCGRT FCHO1 FCHO2 FCHSD1 FCHSD2 FCMR FCRL1 FCRL4 FCRLA FCRLB FCSK FDFT1 FDPS FDPSP9
FDX1 FDX2 FDXACB1 FDXR FECH FEM1A FEM1B FEN1 FENDRR FER FER1L4 FER1L6-AS1 FERMT1 FERMT2 FERMT3 FERRY3 FES FETUB FEV FEZ2 FEZF1 FEZF1-AS1 FFAR3 FFAR4 FGA
FGB FGD1 FGD2 FGD4 FGD5-AS1 FGD6 FGF1 FGF11 FGF12 FGF13 FGF14 FGF14-AS2 FGF14-IT1 FGF18 FGF19 FGF2 FGF21 FGF22 FGF5 FGF7 FGF8 FGF9 FGFBP3 FGFR1 FGFR1OP2
FGFR3 FGFR3P6 FGFR4 FGG FGGY FGL1 FH FHAD1 FHDC1 FHIP1A FHIP1B FHIP2A FHIP2B FHL1 FHL1P1 FHL2 FHL3 FHOD1 FHOD3 FIBCD1 FIBP FICD FIG4 FIGN FIGNL1
FILIP1 FILIP1L FILNC1 FIP1L1 FIRRE FIRRM FIS1 FITM2 FIZ1 FJX1 FKBP10 FKBP11 FKBP14 FKBP15 FKBP1A FKBP1B FKBP2 FKBP3 FKBP4 FKBP5 FKBP7 FKBP8 FKBP9 FKBPL FKTN
FKTN-AS1 FLACC1 FLAD1 FLCN FLG-AS1 FLI1 FLII FLJ13224 FLJ30679 FLJ33534 FLJ38576 FLJ46284 FLNA FLNB FLNC FLNC-AS1 FLOT1 FLOT2 FLRT3 FLT3LG FLT4 FLVCR1 FLVCR1-DT FLVCR2 FLYWCH1
FLYWCH2 FMC1 FMC1-LUC7L2 FMN1 FMN2 FMNL1 FMNL2 FMNL3 FMO1 FMO4 FMO5 FMO9P FMR1 FMR1-AS1 FMR1NB FN1 FN3K FN3KRP FNBP1 FNBP4 FNDC1 FNDC3A FNDC3B FNDC4 FNDC5
FNIP1 FNIP2 FNTA FNTB FO704657.1 FOCAD FOCAD-AS1 FOS FOSB FOSL1 FOSL2 FOXA1 FOXA2 FOXA3 FOXB1 FOXC1 FOXD1 FOXD3 FOXD3-AS1 FOXF2 FOXH1 FOXJ1 FOXJ2 FOXJ3 FOXK1
FOXK2 FOXL1 FOXM1 FOXN1 FOXN2 FOXN3 FOXN3-AS1 FOXO1 FOXO3 FOXP1 FOXP2 FOXP4 FOXP4-AS1 FOXQ1 FOXRED1 FOXRED2 FOXS1 FPGS FPGT FPGT-TNNI3K FPR1 FPR2 FPR3 FRA10AC1 FRAS1
FRAT1 FRAT2 FREM1 FREM2 FREY1 FRG1 FRG1-DT FRG1BP FRG1CP FRG1HP FRG1JP FRK FRMD3 FRMD4A FRMD4B FRMD5 FRMD6 FRMD8 FRMPD1 FRS2 FRS3 FRY FRYL FSAF1 FSBP
FSCN1 FSD1 FSD1L FSIP1 FSIP2 FST FSTL3 FSTL4 FTCD FTCDNL1 FTH1 FTL FTO FTSJ1 FTSJ3 FTX FUBP1 FUBP3 FUCA1 FUCA2 FUNDC1 FUNDC2 FURIN FUS FUT1
FUT3 FUT4 FUT5 FUT6 FUT8 FUZ FXN FXR1 FXR2 FXYD1 FXYD2 FXYD4 FXYD5 FXYD6 FXYD6-FXYD2 FYCO1 FYN FYRD1 FYTTD1 FZD1 FZD2 FZD3 FZD4 FZD4-DT FZD5
FZD6 FZD8 FZR1 G0S2 G2E3 G2E3-AS1 G3BP1 G3BP1P1 G3BP2 G6PC1 G6PC3 G6PD GAA GAB1 GAB2 GAB3 GABARAP GABARAPL1 GABARAPL2 GABBR1 GABBR2 GABPA GABPB1 GABPB2 GABRA2
GABRA5 GABRB3 GABRE GABRQ GABRR1 GAD1 GADD45A GADD45B GADD45G GADD45GIP1 GAK GAL3ST1 GAL3ST2 GAL3ST4 GALC GALE GALK1 GALK2 GALM GALNS GALNT10 GALNT11 GALNT12 GALNT13 GALNT14
GALNT17 GALNT18 GALNT2 GALNT4 GALNT5 GALNT7 GALNT7-DT GALNT8 GALNT9 GALT GAMT GAN GANAB GANC GAP43 GAPDH GAPDHP16 GAPDHP74 GAPDHS GAPLINC GAPT GAPVD1 GAR1 GAR1-DT GAREM1
GAREM2 GARIN1B GARIN5A GARIN5B GARNL3 GARRE1 GARS1 GART GAS1 GAS1RR GAS2 GAS2L1 GAS2L3 GAS5 GAS7 GASK1B GASK1B-AS1 GATA2 GATA3 GATA3-AS1 GATA6 GATA6-AS1 GATAD1 GATAD2A GATAD2B
GATB GATC GATD1-DT GATM GAU1 GBA1 GBA1LP GBA2 GBA3 GBE1 GBF1 GBP1 GBP2 GBP3 GBP4 GBP5 GBP6 GBX1 GBX2 GBX2-AS1 GC GCA GCAT GCAWKR GCC1
GCC2 GCC2-AS1 GCDH GCFC2 GCG GCH1 GCHFR GCK GCLC GCLM GCN1 GCNT1 GCNT2 GCNT2P1 GCNT3 GCOM1 GCSH GDA GDAP1 GDAP1L1 GDAP2 GDE1 GDF11 GDF15 GDF2
GDF5 GDF9 GDI1 GDI2 GDNF GDPD1 GDPD3 GDPD4 GDPD5 GDPGP1 GEM GEMIN2 GEMIN4 GEMIN5 GEMIN6 GEMIN7 GEMIN8 GEN1 GET1 GET3 GET4 GFAP GFER GFI1 GFI1B
GFM1 GFM2 GFOD1 GFOD2 GFPT1 GFPT2 GFRA2 GFUS GFY GGA1 GGA2 GGA3 GGACT GGCT GGCTP1 GGCX GGH GGNBP2 GGPS1 GGT1 GGT7 GH1 GHDC GHET1 GHITM
GHR GHRHR GHRL GHRLOS GID4 GID8 GIGYF1 GIGYF2 GIHCG GIMAP4 GIN1 GINM1 GINS1 GINS2 GINS3 GINS4 GIPC1 GIPC2 GIPR GIRGL GIT1 GIT2 GJA1 GJA9 GJB1
GJB2 GJB3 GJB7 GJC1 GJC3 GK GK5 GKAP1 GLA GLB1 GLB1L GLB1L2 GLCCI1 GLCE GLDC GLDN GLE1 GLG1 GLI1 GLI2 GLI3 GLI4 GLIPR1 GLIPR1L1 GLIPR1L2
GLIPR2 GLIS1 GLIS2 GLIS3 GLMP GLO1 GLOD4 GLP2R GLRA1 GLRA2 GLRX GLRX2 GLRX3 GLRX5 GLS GLS2 GLT8D1 GLT8D2 GLTC1 GLTP GLTPD2 GLUD1 GLUD1P2 GLUD1P3 GLUL
GLULP4 GLYAT GLYATL1 GLYATL1-AS1 GLYCTK GLYR1 GM2A GMCL1 GMCL1P2 GMDS GMDS-DT GMEB1 GMEB2 GMFB GMFG GMNC GMNN GMPPA GMPPB GMPR2 GMPS GNA11 GNA12 GNA13 GNA15-DT
GNAI1 GNAI2 GNAI3 GNAL GNAO1 GNAO1-DT GNAQ GNAS GNAT2 GNAZ GNB1 GNB1-DT GNB1L GNB2 GNB4 GNB5 GNE GNG11 GNG12 GNG12-AS1 GNG3 GNG4 GNG5 GNGT2 GNL1
GNL2 GNL3 GNL3L GNLY GNPAT GNPDA1 GNPDA2 GNPNAT1 GNPTAB GNPTG GNRHR2 GNS GOLGA1 GOLGA2 GOLGA2P9 GOLGA3 GOLGA4 GOLGA4-AS1 GOLGA5 GOLGA7 GOLGA8B GOLGB1 GOLIM4 GOLM1 GOLM2
GOLPH3 GOLPH3L GOLT1A GOLT1B GON4L GON7 GOPC GORAB GORAB-AS1 GORASP1 GORASP2 GOSR1 GOSR2 GOT1 GOT1-DT GOT2 GP6 GPAA1 GPALPP1 GPAM GPANK1 GPAT3 GPAT4 GPATCH11 GPATCH2
GPATCH2L GPATCH3 GPATCH4 GPATCH8 GPBAR1 GPBP1 GPBP1L1 GPC1 GPC1-AS1 GPC4 GPC5 GPC6 GPCPD1 GPD1 GPD1L GPD2 GPER1 GPHN GPHRA GPHRB GPI GPKOW GPLD1 GPM6A GPN1
GPN2 GPN3 GPNMB GPR107 GPR108 GPR132 GPR137 GPR137B GPR137C GPR146 GPR150 GPR152 GPR155 GPR156 GPR157 GPR158 GPR160 GPR161 GPR162 GPR17 GPR173 GPR176 GPR176-DT GPR18 GPR180
GPR183 GPR19 GPR199P GPR20 GPR3 GPR35 GPR37 GPR37L1 GPR39 GPR4 GPR55 GPR6 GPR82 GPR87 GPRACR GPRASP3 GPRC5A GPRC5B GPRC5C GPRC5D-AS1 GPRIN1 GPS1 GPS2 GPSM1 GPSM2
GPSM3 GPT GPT2 GPX1 GPX2 GPX3 GPX4 GPX5 GPX8 GRAMD1A GRAMD1B GRAMD1C GRAMD2A GRAMD2B GRAMD4 GRAP2 GRB10 GRB14 GRB2 GRB7 GREB1 GREB1L GREB1L-DT GREM1 GRHL1
GRHL2 GRHL2-DT GRHPR GRIA1 GRIA2 GRID1 GRID1-AS1 GRID1-AS2 GRID2 GRID2IP GRIFIN GRIK1-AS3 GRIK3 GRIK4 GRIK5 GRIN1 GRIN2A GRIN2B GRIN3B GRINA GRIP1 GRIPAP1 GRK2 GRK4 GRK5
GRK6 GRM1 GRM2 GRM7-AS3 GRM8 GRN GRPEL1 GRPEL2 GRSF1 GRWD1 GS1-204I12.4 GSAP GSDMA GSDMB GSDMC GSDMD GSDME GSE1 GSE1-AS1 GSEC GSK3A GSK3B GSK3B-DT GSKIP GSN
GSPT1 GSPT2 GSR GSS GSTA4 GSTCD GSTK1 GSTM3 GSTM4 GSTO1 GSTO2 GSTO3P GSTP1 GSTZ1 GSX1 GTF2A1 GTF2A1-AS1 GTF2A2 GTF2B GTF2E1 GTF2E2 GTF2F1 GTF2F2 GTF2H1 GTF2H2C
GTF2H3 GTF2H4 GTF2H5 GTF2I GTF2IP12 GTF2IP9 GTF2IRD1 GTF2IRD1P1 GTF3A GTF3C1 GTF3C2 GTF3C2-AS1 GTF3C2-AS2 GTF3C3 GTF3C4 GTF3C5 GTF3C6 GTPBP1 GTPBP2 GTPBP3 GTPBP4 GTPBP6 GTPBP8 GTSE1 GTSE1-DT
GTSF1 GTSF1L GUCD1 GUCY1A1 GUCY2C GUCY2GP GUF1 GUK1 GULP1 GUSB GUSBP1 GUSBP11 GUSBP2 GUSBP5 GVQW3 GXYLT1 GXYLT2 GYG1 GYG2P2 GYPA GYPB GYPE GYS1 GYS2 GZF1
GZMB GZMH GZMK H1-10 H1-2 H1-3 H1-4 H1-5 H1-9P H2AC10P H2AC11 H2AC12 H2AC13 H2AC14 H2AC15 H2AC16 H2AC17 H2AC20 H2AC21 H2AC25 H2AC4 H2AC6 H2AC7 H2AC8 H2AC9P
H2AJ H2AX H2AZ1 H2AZ2 H2AZ2-DT H2BC10 H2BC11 H2BC12 H2BC13 H2BC14 H2BC15 H2BC16P H2BC17 H2BC18 H2BC21 H2BC26 H2BC3 H2BC4 H2BC5 H2BC6 H2BC7 H2BC8 H2BP3 H3-3A H3-3B
H3C1 H3C10 H3C11 H3C12 H3C13 H3C4 H3C6 H3C7 H3C9P H3P3 H3P32 H3P41 H3P42 H3P43 H4C1 H4C11 H4C12 H4C13 H4C16 H4C2 H4C3 H4C4 H4C5 H4C8 H4C9
H6PD HAAO HABP2 HABP4 HACD2 HACD3 HACD4 HACE1 HACL1 HACL2 HADH HADHA HADHB HAGH HAGHL HAGLR HAL HAMP HAND2 HAND2-AS1 HAO1 HAO2 HAO2-IT1 HAP1 HAPLN1
HAPLN3 HAPSTR1 HARBI1 HARS1 HARS2 HAS2 HAS2-AS1 HAS3 HASPIN HAT1 HAUS1 HAUS2 HAUS3 HAUS4 HAUS5 HAUS5-DT HAUS6 HAUS7 HAUS8 HAVCR1 HAVCR2 HAX1 HBD HBE1 HBEGF
HBG2 HBP1 HBQ1 HBS1L HBZP1 HCCS HCCS-DT HCFC1 HCFC1R1 HCFC2 HCG11 HCG15 HCG18 HCG20 HCG25 HCG27 HCG9 HCN3 HCP5 HCRTR1 HDAC1 HDAC10 HDAC11 HDAC11-AS1 HDAC2
HDAC3 HDAC4 HDAC4-AS1 HDAC5 HDAC6 HDAC7 HDAC8 HDAC9 HDDC2 HDDC3 HDGF HDGFL2 HDGFL3 HDHD2 HDHD3 HDHD5 HDHD5-AS1 HDIP1 HDLBP HEATR1 HEATR3 HEATR5A HEATR5A-DT HEATR5B HEATR6
HEBP1 HEBP2 HECA HECTD1 HECTD2 HECTD3 HECTD4 HECW1 HECW2 HECW2-AS1 HEG1 HEIH HELB HELLS HELQ HELZ HELZ2 HEMK1 HEMK2 HENMT1 HEPACAM2 HEPH HEPHL1 HERC1 HERC3
HERC4 HERC5 HERC6 HERPUD1 HERPUD2 HERPUD2-AS1 HES1 HES2 HES4 HES6 HESX1 HEXA HEXA-AS1 HEXB HEXD HEXIM1 HEXIM2 HEXIM2-AS2 HEY1 HEY2 HEY2-AS1 HEYL HGD HGH1 HGS
HGSNAT HHAT HHATL HHATL-AS1 HHEX HHIP HHIPL2 HHLA2 HIBADH HIBCH HIC1 HID1 HIF1A HIF1A-AS3 HIF1AN HIGD1A HIGD2A HIGD2B HIKESHI HILPDA HILPDA-AS1 HINFP HINT1 HINT2 HINT3
HIP1 HIP1R HIPK1 HIPK1-AS1 HIPK2 HIPK3 HIRA HIRIP3 HISLA HIST1H3B HIST1H3C HIST2H2AA4 HIVEP1 HIVEP2 HIVEP3 HJURP HJV HK1 HK2 HK2-DT HKDC1 HLA-A HLA-C HLA-DMA HLA-DMB
HLA-DPB1 HLA-DPB2 HLA-DQA1 HLA-DRA HLA-E HLA-F-AS1 HLA-G HLA-V HLCS HLCS-AS1 HLF HLTF HLTF-AS1 HM13 HM13-AS1 HM13-IT1 HMBOX1 HMBS HMCES HMCN1 HMCN2 HMG20A HMG20B HMGA1 HMGA2
HMGB1 HMGB1P35 HMGB1P50 HMGB1P7 HMGB2 HMGB3 HMGB3P22 HMGB3P4 HMGB4 HMGCL HMGCR HMGCS1 HMGCS2 HMGN1 HMGN1P17 HMGN1P33 HMGN2 HMGN2P26 HMGN3 HMGN3-AS1 HMGN4 HMGN5 HMGXB3 HMGXB4 HMMR
HMOX1 HMOX2 HMX3 HNF1A HNF1A-AS1 HNF4A HNF4A-AS1 HNF4G HNMT HNRNPA0 HNRNPA1 HNRNPA2B1 HNRNPA3 HNRNPAB HNRNPC HNRNPD HNRNPDL HNRNPF HNRNPH1 HNRNPH2 HNRNPH3 HNRNPK HNRNPL HNRNPLL HNRNPM
HNRNPR HNRNPU HNRNPUL1 HNRNPUL2 HNRNPUL2-BSCL2 HOGA1 HOMER1 HOMER2 HOMER3 HOMEZ HOOK2 HOOK3 HORMAD2 HORMAD2-AS1 HOTAIRM1 HOXA1 HOXA10-AS HOXA10-HOXA9 HOXA13 HOXA3 HOXA4 HOXA5 HOXA6 HOXA7 HOXB-AS3
HOXB3 HOXB5 HOXB6 HOXB7 HOXB9 HOXC-AS1 HOXC10 HOXC13 HOXC4 HOXC5 HOXC6 HOXC9 HOXD8 HP HP1BP3 HPAT5 HPCA HPCAL1 HPCAL4 HPD HPDL HPF1 HPGD HPN HPR
HPRT1 HPS1 HPS3 HPS4 HPS5 HPS6 HPSE HPX HR HRAS HRAT17 HRCT1 HRG HRH1 HRH2 HRH3 HRK HROB HS1BP3 HS1BP3-IT1 HS2ST1 HS3ST2 HS3ST3A1 HS6ST1 HSBP1
HSCB HSD11B1 HSD11B1-AS1 HSD11B1L HSD17B1 HSD17B1-AS1 HSD17B10 HSD17B11 HSD17B12 HSD17B14 HSD17B2 HSD17B4 HSD17B6 HSD17B7 HSD17B8 HSD3B7 HSD52 HSDL1 HSDL2 HSF1 HSF2 HSF2BP HSH2D HSP90AA1 HSP90AB1
HSP90B1 HSP90B2P HSPA12A HSPA13 HSPA14 HSPA1A HSPA1B HSPA1L HSPA2 HSPA2-AS1 HSPA4 HSPA4L HSPA5 HSPA5-DT HSPA6 HSPA7 HSPA8 HSPA9 HSPB1 HSPB3 HSPB6 HSPB8 HSPB9 HSPBAP1 HSPBAP1P1
HSPBP1 HSPD1 HSPE1 HSPE1-MOB4 HSPG2 HSPH1 HTATIP2 HTATSF1 HTD2 HTR1D HTR3A HTR3B HTR5A HTR7 HTR7P1 HTRA2 HTT HTT-AS HUS1 HUWE1 HVCN1 HYAL1 HYAL2 HYAL3 HYAL4
HYCC1 HYCC2 HYDIN HYKK HYLS1 HYMAI HYOU1 HYPK IAH1 IAPP IARS1 IARS2 IBA57 IBA57-DT IBTK ICA1 ICA1L ICAM1 ICAM2 ICAM3 ICE1 ICE2 ID1 ID2 ID2-AS1
ID3 ID4 IDE IDH1 IDH1-AS1 IDH2 IDH3A IDH3B IDH3G IDI1 IDI2-AS1 IDNK IDO1 IDS IDUA IER2 IER3 IER3IP1 IER5 IER5L IFFO1 IFI16 IFI27 IFI27L1 IFI30
IFI35 IFI44L IFI6 IFIH1 IFIT1 IFIT2 IFIT3 IFITM10 IFNAR1 IFNGR1 IFNL4 IFRD1 IFRD2 IFT122 IFT140 IFT172 IFT20 IFT22 IFT25 IFT27 IFT38 IFT43 IFT46 IFT52 IFT54
IFT56 IFT57 IFT70A IFT70B IFT74 IFT74-AS1 IFT80 IFT81 IFT88 IFTAP IGBP1 IGDCC3 IGDCC4 IGF1 IGF1R IGF2 IGF2BP1 IGF2BP2 IGF2BP2-AS1 IGF2BP3 IGF2R IGFBP1 IGFBP2 IGFBP3 IGFBP4
IGFBP5 IGFBP6 IGFBP7 IGFBP7-AS1 IGFBPL1 IGFL2 IGFL2-AS1 IGFL4 IGFLR1 IGHMBP2 IGHV1-14 IGHV3-19 IGHV3-32 IGHV3-36 IGHV3-41 IGHV3-63 IGHV3-73 IGLJ4 IGLV1-36 IGLV1-47 IGLV1-51 IGLV3-19 IGLV3-22 IGLV3-32 IGLV4-69
IGLV6-57 IGLV9-49 IGSF1 IGSF11 IGSF21 IGSF23 IGSF8 IGSF9 IGSF9B IK IKBIP IKBKB IKBKB-DT IKBKE IKBKG IKZF1 IKZF2 IKZF3 IKZF4 IKZF5 IL10RA IL10RB IL11RA IL12A IL12A-AS1
IL12B IL12RB1 IL13RA1 IL15 IL15RA IL16 IL17B IL17D IL17RA IL17RB IL17RC IL17RD IL18 IL18R1 IL18RAP IL19 IL1A IL1B IL1R1 IL1R2 IL1RAP IL1RN IL20 IL20RA IL20RB
IL21R IL23A IL23R IL2RA IL31RA IL32 IL33R IL34 IL36A IL36G IL40 IL4I1 IL4R IL5 IL5RA IL6 IL6R IL6R-AS1 IL6ST IL6ST-DT IL7 ILF2 ILF3 ILF3-DT ILK
ILKAP ILRUN ILRUN-AS1 IMMP1L IMMP2L IMMT IMP3 IMP4 IMPA1 IMPA2 IMPACT IMPDH1 IMPDH2 INAFM1 INAVA INCA1 INCENP INF2 ING1 ING2 ING2-DT ING3 ING4 ING5 INGX
INHA INHBA INHBC INHBE INIP INKA1 INKA2 INO80 INO80B INO80B-WBP1 INO80C INO80D INO80E INPP1 INPP4A INPP4B INPP5A INPP5B INPP5E INPP5F INPP5J INPP5K INPPL1 INSIG1 INSIG1-DT
INSIG2 INSL4 INSL6 INSR INSYN2B INTS1 INTS10 INTS11 INTS12 INTS13 INTS14 INTS15 INTS2 INTS3 INTS4 INTS5 INTS6 INTS6-AS1 INTS7 INTS8 INTS9 INTU INVS IP6K1 IP6K2
IPMK IPO11 IPO13 IPO4 IPO5 IPO7 IPO8 IPO9 IPO9-AS1 IPPK IQANK1 IQCB1 IQCC IQCE IQCF1 IQCF3 IQCF4P IQCH IQCH-AS1 IQCK IQCN IQGAP1 IQGAP2 IQGAP2-AS1 IQGAP3
IQSEC1 IQSEC2 IQSEC3 IQUB IRAG1 IRAG1-AS1 IRAG2 IRAK1 IRAK1BP1 IRAK2 IRAK4 IREB2 IRF1 IRF2 IRF2-DT IRF2BP1 IRF2BP2 IRF2BPL IRF3 IRF6 IRF7 IRF8 IRF9 IRGQ IRS1
IRS2 IRX2 IRX4 IRX5 ISCA1 ISCU ISG15 ISG20 ISG20L2 ISL2 ISLR2 ISM1 ISOC1 ISOC2 IST1 ISY1 ISY1-RAB43 ISYNA1 ITCH ITFG1 ITFG2 ITFG2-AS1 ITGA1 ITGA10 ITGA2
ITGA2B ITGA3 ITGA4 ITGA5 ITGA6 ITGA7 ITGA9 ITGA9-AS1 ITGAE ITGAL ITGAV ITGAX ITGB1 ITGB1-DT ITGB1BP1 ITGB1BP2 ITGB2 ITGB3 ITGB3BP ITGB4 ITGB5 ITGB6 ITGB7 ITGB8 ITGBL1
ITIH1 ITIH2 ITIH4 ITK ITLN2 ITM2C ITPA ITPK1 ITPKA ITPKC ITPR1 ITPR1-DT ITPR2 ITPR3 ITPRID2 ITPRIP ITPRIPL2 ITSN1 ITSN2 IVD IVL IVNS1ABP IWS1 IYD IZUMO1
IZUMO4 JADE1 JADE2 JADE3 JAG1 JAG2 JAGN1 JAK1 JAK2 JAKMIP1-DT JAKMIP2 JAM3 JAML JARID2 JARID2-AS1 JAZF1 JCAD JCHAIN JDP2 JKAMP JMJD1C JMJD1C-AS1 JMJD4 JMJD6 JMJD7
JMJD7-PLA2G4B JMJD8 JMY JOSD1 JOSD2 JPH2 JPH4 JPT1 JPT2 JPX JRK JRKL JSRP1 JTB JTB-DT JTBP1 JUN JUNB JUND JUP KALRN KANK1 KANK2 KANK3 KANSL1
KANSL1-AS1 KANSL1L KANSL2 KANSL3 KANTR KARS1 KAT14 KAT2A KAT2B KAT5 KAT6A KAT6B KAT7 KAT7P1 KAT8 KATNA1 KATNAL2 KATNB1 KATNBL1 KATNBL1P5 KATNIP KAZALD1 KAZALD1-DT KAZN KBTBD11-OT1
KBTBD2 KBTBD3 KBTBD4 KBTBD6 KBTBD6-DT KBTBD7 KBTBD8 KCMF1 KCNAB1 KCNAB2 KCNB1 KCNC3 KCNC4 KCNC4-DT KCND1 KCND2 KCNE1 KCNE4 KCNF1 KCNG1 KCNG3 KCNH1 KCNH2 KCNH4 KCNH6
KCNIP2 KCNIP2-AS1 KCNIP3 KCNIP4 KCNJ10 KCNJ11 KCNJ13 KCNJ15 KCNJ16 KCNJ2 KCNJ2-AS1 KCNJ4 KCNK1 KCNK10 KCNK12 KCNK2 KCNK4 KCNK4-CATSPERZ KCNK5 KCNK6 KCNK7 KCNMB4 KCNN2 KCNN3 KCNN4
KCNQ1 KCNQ1OT1 KCNQ2 KCNQ5-AS1 KCNS3 KCNT1 KCNV1 KCP KCTD1 KCTD10 KCTD11 KCTD12 KCTD13 KCTD14 KCTD15 KCTD16 KCTD18 KCTD19 KCTD2 KCTD20 KCTD21 KCTD21-AS1 KCTD3 KCTD4 KCTD5
KCTD6 KCTD7 KCTD8 KCTD9 KDELR1 KDELR2 KDELR3 KDF1 KDM1A KDM1B KDM2A KDM2B KDM3A KDM3B KDM4A KDM4B KDM4C KDM4D KDM5A KDM5B KDM5C KDM5D KDM6A KDM6B KDM7A
KDM7A-DT KDM8 KDR KDSR KDSR-DT KEAP1 KERA KF459542.1 KGD4 KHDC1 KHDC1-AS1 KHDC4 KHDRBS1 KHDRBS3 KHK KHNYN KHSRP KIAA0232 KIAA0319 KIAA0319L KIAA0408 KIAA0513 KIAA0586 KIAA0753 KIAA0825
KIAA0930 KIAA1143 KIAA1191 KIAA1217 KIAA1328 KIAA1549 KIAA1586 KIAA1614 KIAA1671 KIAA1671-AS1 KIAA1958 KIAA2012 KIAA2013 KICS2 KIDINS220 KIF11 KIF13A KIF13B KIF14 KIF15 KIF16B KIF17 KIF18A KIF18B KIF1B
KIF1C KIF20A KIF20B KIF21A KIF22 KIF23 KIF23-AS1 KIF26A KIF27 KIF2A KIF2C KIF3A KIF3B KIF3C KIF4A KIF5B KIF5C KIF7 KIF9 KIFAP3 KIFBP KIFC1 KIFC2 KIFC3 KILH
KIN KIRREL1 KIRREL3 KIRREL3-AS3 KITLG KIZ KLB KLC1 KLC2 KLC4 KLF10 KLF11 KLF13 KLF15 KLF16 KLF17P2 KLF2 KLF2-DT KLF3 KLF4 KLF5 KLF6 KLF7 KLHDC1 KLHDC10
KLHDC2 KLHDC3 KLHDC4 KLHDC7A KLHDC8A KLHDC8B KLHDC9 KLHL11 KLHL12 KLHL17 KLHL18 KLHL2 KLHL20 KLHL21 KLHL22 KLHL24 KLHL25 KLHL25P1 KLHL26 KLHL27 KLHL28 KLHL29 KLHL31 KLHL33 KLHL4
KLHL41 KLHL42 KLHL5 KLHL6-AS1 KLHL7 KLHL8 KLHL9 KLK10 KLK15 KLK2 KLK6 KLK8 KLKB1 KLKP1 KLLN KLRC2 KLRF2 KLRG1 KLRG2 KLRK1 KLRK1-AS1 KMO KMT2A KMT2B KMT2C
KMT2D KMT2E KMT5A KMT5B KMT5C KNG1 KNL1 KNOP1 KNSTRN KNTC1 KPNA1 KPNA2 KPNA3 KPNA4 KPNA5 KPNA6 KPNA7 KPNB1 KPNB1-DT KPTN KRABD1-AS1 KRABD2 KRABD3 KRABD4 KRABD5
KRAS KRCC1 KRI1 KRIT1 KRR1 KRT10 KRT10-AS1 KRT15 KRT16 KRT17 KRT18 KRT18P26 KRT18P3 KRT18P65 KRT18P68 KRT19 KRT20 KRT222 KRT223P KRT25 KRT33A KRT34 KRT42P KRT5 KRT6A
KRT7 KRT7-AS KRT73 KRT75 KRT78 KRT8 KRT80 KRT81 KRT86 KRT87P KRT8P12 KRTAP10-11 KRTAP10-12 KRTAP10-4 KRTAP12-5P KRTAP19-3 KRTAP19-5 KRTAP2-3 KRTAP2-4 KRTAP21-3 KRTAP22-1 KRTAP27-1 KRTAP3-1 KRTAP4-1 KRTAP4-2
KRTAP4-6 KRTAP4-7 KRTAP4-9 KRTAP5-14P KRTAP5-5 KRTAP5-7 KRTAP5-AS1 KRTAP9-10P KRTAP9-2 KRTCAP2 KRTCAP3 KRTDAP KSR1 KTI12 KTN1 KTN1-AS1 KXD1 KY KYAT1 KYAT3 KYNU L2HGDH L3HYPDH L3MBTL1 L3MBTL2
L3MBTL3 L3MBTL4 L3MBTL4-AS1 LACC1 LACTB LACTB2 LACTB2-AS1 LACTBL1 LAD1 LAG3 LAGE3 LAMA1 LAMA2 LAMA3 LAMA4 LAMB1 LAMB2 LAMB3 LAMB4 LAMC1 LAMC2 LAMP1 LAMP2 LAMP3 LAMTOR1
LAMTOR2 LAMTOR3 LAMTOR4 LAMTOR5 LAMTOR5-AS1 LANCL1 LANCL2 LAP3 LAPTM4A LAPTM4B LARGE1 LARGE1-AS1 LARGE2 LARP1 LARP1B LARP4 LARP4B LARP4B-DT LARP6 LARP7 LARS1 LARS2 LAS1L LASP1 LAT2
LATS1 LATS2 LAX1 LBH LBHD1 LBP LBR LBX2 LBX2-AS1 LCA5 LCA5L LCAT LCDR LCIIAR LCK LCMT1 LCMT1-AS1 LCMT2 LCN15 LCN2 LCN8 LCOR LCORL LCP1 LDAF1
LDAH LDB1 LDB2 LDB3 LDHA LDHB LDHD LDLR LDLRAD1 LDLRAD3 LDLRAD4 LDLRAD4-AS3 LDLRAP1 LDOC1 LEAP2 LEFTY1 LEKR1 LEMD1 LEMD2 LEMD3 LENEP LENG1 LENG8 LENG8-AS1 LENG9
